TERF1 (telomeric repeat binding factor 1)
Homo sapiens, ChEA3, GTEx co-expression library

Content: the 300 genes whose expression follows the factor's most closely across GTEx samples

Co-expressed genes (300):
CYP2U1, KIDINS220, ARB2A, TNRC6C, PCNP, TRPC1, BBS7, RSF1, BICD1, FAM13B, HDX, ZDHHC17, PRELID3A, FAM66C, ZNF568, SBSPON, AKT3, MINDY2, ZDHHC15, MINDY3, EPC2, TRDMT1, DIXDC1, ZNF34, SGCE,
SSBP2, EID1, NLGN1, PCDHB10, ZFP28, CRYZL1, CEP120, ATF2, TXNDC16, FRS2, GNPDA2, LIN52, ZNF470, NRIP2, MECP2, PJA2, ZFP37, MPDZ, GPALPP1, SPART, PCDHB6, ZNF532, LRCH2, MICU3, FAM20B,
SEC22C, ZBED8, HECTD2, ZC3H12B, ZMYND11, SGCB, LIFR-AS1, F11R, GARNL3, ZNF25, PCDHB4, NEGR1, SCRN1, VAMP8, SBDSP1, NEK1, CHIC1, VAMP4, RSRC1, KLHDC1, BOLA3-DT, PABPC5, HACE1, LRCH3, CDKN1B,
JAM3, SHC4, ZCCHC18, DDHD2, LYPLA2, RRAGB, MIB1, LETR1, TMSB15B, RREB1, PIK3C3, CLIC4, RUFY2, LCA5, ZFP90, COASY, MAGI2, FBXL3, FGD5-AS1, ZFP82, ZBTB41, RUNX1T1, OXCT1-AS1, PPP1CA, ZNF280D,
ADAMTS9-AS2, ZNF781, DUS1L, MBD5, HPF1, PIGK, TTLL7, TRAF3IP2-AS1, KIAA1614, ADGRL3, ZSCAN26, ZNF471, ZC2HC1A, RFXAP, TAF9B, CBX7, TRIM23, ZFR, ANKRD6, FTO, ARMCX1, TCEAL3, SLC35A4, PDE1A, ZNF461,
SERINC1, QARS, ZNF583, ARRDC1, GPR173, TCEAL1, SLC26A10P, PSIP1, CDH7, CNTN4, EHBP1, DHFR2, CDC42BPA, FBXL7, MBNL2, CCDC82, CAMSAP2, SCAMP2, PGBD1, SECISBP2L, ZNF660, LURAP1, PCDHB9, UBAC2, C5orf24,
ZC4H2, LINC01990, SENP7, NTRK3, KANSL1L, SMIM10, FIGN, ZFP2, ERC1, ARHGEF25, PLD5, NF1, HNRNPLL, KBTBD3, FER, ZNF615, APH1A, DIP2C, NR2F2-AS1, HSPA12A, ZNF585A, ADD1, NXPH3, ZNF566, FLAD1,
WAC, IL17B, CNOT11, PLEKHJ1, TSPYL3, PCDHB17P, LINC01772, ZNF790-AS1, ATP8B2, CEP97, PCDHGA2, SH2D3A, PLEKHA3, SKA2, CDS2, DNAJC8, SSBP3, CLASP2, MAPK13, ZBTB4, SPIN3, GALNT17, DUBR, C11orf58, LARP4B,
FIBIN, ASH1L, MAP1B, PCDHB18P, ANKRD13C, ATG12, BICRAL, SMIM8, ZNF536, DACT1, ITGA9-AS1, SLC45A1, CRTC3, ELMO3, ENDOD1, SH3BGRL, CNTLN, EZH1, ICA1L, CRB3, FAM228B, PGAP2, ZDHHC5, CC2D2A, MAGI2-AS3,
UBE2E2, PCDHGA5, ESRP2, ERCC6L2, PDZRN4, CWF19L2, KCNK12, USP51, KCTD7, TAS2R14, TMEM106B, DNAJB14, BMI1, CPLANE1, CFAP418, CHM, CLUH, KMT2A, RUSC2, NALCN-AS1, CCNI, TXNDC15, KDF1, KATNAL1, ESD,
RBFOX2, ZNF484, NALCN, PLXNB3, SESTD1, ZNF512, CNRIP1, TMEM72-AS1, GOLM2, PKD2, CROCCP3, RBSN, ATRX, ZNF354C, NPR2, PCBP4, H2AZ2, KLF12, DNM2, PRRG2, MRRF, SPIN1, RASGEF1C, ITPR1, NBEA,
NUCKS1, PWWP2B, STAP2, NSD3, NRXN3, MMP16, EID2B, NLGN2, MYEF2, RAB9B, RAB11FIP2, PARD3B, TEN1, ARHGEF17, BLTP1, SKI, KIFBP, TAFA5, CRBN, NRXN1, ROCK1, ZNF454, TMEM238, FZD3, ARMC1
